# PMC3154366__F4

Organism: Homo sapiens
Source: Harmonizome dataset PFOCR Pathway Figure Associations 2024
Set type: pathway
Association: protein-pathway associations extracted from figures in published literature
Measurement: association by literature curation

c-Myc regulates the rate limiting steps at the entry into glycolysis (Pathway Figure Optical Character Recognition, )

Genes (16):
- ALDOA (aldolase, fructose-bisphosphate A)
- ALDOB (aldolase, fructose-bisphosphate B)
- ALDOC (aldolase, fructose-bisphosphate C)
- FBP1 (fructose-bisphosphatase 1)
- FBP2 (fructose-bisphosphatase 2)
- GALM (galactose mutarotase)
- GCK (glucokinase)
- GPI (glucose-6-phosphate isomerase)
- HK1 (hexokinase 1)
- HK2 (hexokinase 2)
- HK3 (hexokinase 3)
- PFKL (phosphofructokinase, liver type)
- PFKM (phosphofructokinase, muscle)
- PFKP (phosphofructokinase, platelet)
- PGM1 (phosphoglucomutase 1)
- PGM3 (phosphoglucomutase 3)

Study: PMC3154366
Link: https://pfocr.wikipathways.org/figures/PMC3154366__F4.html
